Organism: Rattus norvegicus
Source: PathWhiz, Enrichment Map gene sets
Note: members projected from human orthologs

Genes (19):
- Arg1 (arginase 1)
- Asl (argininosuccinate lyase)
- Ass1 (argininosuccinate synthase 1)
- Ckb (creatine kinase B)
- Cps1 (carbamoyl-phosphate synthase 1)
- Dao (D-amino-acid oxidase)
- Eprs1 (glutamyl-prolyl-tRNA synthetase 1)
- Gamt (guanidinoacetate N-methyltransferase)
- Gatm (glycine amidinotransferase)
- Glud1 (glutamate dehydrogenase 1)
- Got1 (glutamic-oxaloacetic transaminase 1)
- Nos1 (nitric oxide synthase 1)
- Oat (ornithine aminotransferase)
- Otc (ornithine transcarbamylase)
- P4ha3 (prolyl 4-hydroxylase subunit alpha 3)
- Prodh1 (proline dehydrogenase 1)
- Pycr2 (pyrroline-5-carboxylate reductase 2)
- Rars2 (arginyl-tRNA synthetase 2, mitochondrial)
- Slc25a15 (solute carrier family 25 member 15)

Pathway: Creatine Deficiency, Guanidinoacetate Methyltransferase Deficiency
Identifier: PW000480
